Transcription factor: NKX2-5 (NK2 homeobox 5)
Species: Homo sapiens
Database: TransmiR v3, ChIP-seq

Level 1: binding at a predicted promoter (45):
hsa-mir-379 hsa-mir-1193 hsa-mir-640 hsa-mir-466 hsa-mir-339 hsa-mir-3155a hsa-mir-3059 hsa-mir-4762 hsa-mir-10396a hsa-mir-6856 hsa-mir-4637 hsa-mir-4436b-1 hsa-mir-8084 hsa-mir-6842 hsa-mir-323a hsa-mir-8087 hsa-mir-329-2 hsa-mir-543 hsa-mir-10401 hsa-mir-1197 hsa-mir-758 hsa-mir-329-1 hsa-mir-3909 hsa-mir-6724-1 hsa-mir-3188
hsa-mir-4685 hsa-mir-4697 hsa-mir-1825 hsa-mir-495 hsa-mir-6729 hsa-mir-6790 hsa-mir-3650 hsa-mir-411 hsa-mir-4999 hsa-mir-299 hsa-mir-4635 hsa-mir-661 hsa-mir-3648-2 hsa-mir-3648-1 hsa-mir-6885 hsa-mir-582 hsa-mir-380 hsa-mir-494 hsa-mir-3605 hsa-mir-8075

Level 2: binding at a promoter supported by high-throughput data (17):
- hsa-mir-6791
- hsa-mir-6793
- hsa-mir-4485
- hsa-mir-4479
- hsa-mir-3162
- hsa-mir-6799
- hsa-mir-5088
- hsa-mir-638
- hsa-mir-1273d
- hsa-mir-4312
- hsa-mir-769
- hsa-mir-4748
- hsa-mir-3940
- hsa-mir-4729
- hsa-mir-4517
- hsa-mir-103a-2
- hsa-mir-4800
